Organism: Homo sapiens
Source: Alliance of Genome Resources disease annotations
Evidence codes: IAGP association of genotype and phenotype; IEA electronic annotation

Associated genes (1):
- FIG4 (FIG4 phosphoinositide 5-phosphatase): implicated via orthology, IEA based on FIG4 (Dme), FIG4 (Sce) | implicated, IAGP

Disease: amyotrophic lateral sclerosis type 11
An amyotrophic lateral sclerosis that has material basis in mutation in the FIG4 gene on chromosome 6.
Identifier: DOID:0060202
Synonyms: ALS11; amyotrophic lateral sclerosis 11
Parent terms: is a amyotrophic lateral sclerosis
